Organism: Homo sapiens
Source: Gene Ontology annotations
Aspect: biological process
Further genes annotated only to more specific terms: 580
Evidence codes: IBA biological aspect of ancestor; IDA direct assay; IEA electronic annotation; ISS sequence or structural similarity; TAS traceable author statement

Genes annotated directly (11):
- CLDN16 (claudin 16): involved in, TAS PMID:10390358
- LRP2 (LDL receptor related protein 2): involved in, IDA PMID:15126248; IEA
- SLC11A1 (solute carrier family 11 member 1): involved in, TAS; IEA; ISS PMID:17932044
- SLC11A2 (solute carrier family 11 member 2): involved in, TAS; IEA
- SLC30A10 (solute carrier family 30 member 10): involved in, TAS
- SLC31A1 (solute carrier family 31 member 1): involved in, TAS
- SLC41A1 (solute carrier family 41 member 1): involved in, TAS; ISS; IEA
- SLC41A2 (solute carrier family 41 member 2): involved in, TAS
- TMEM43 (transmembrane protein 43): involved in, IDA
- TRPM4 (transient receptor potential cation channel subfamily M member 4): involved in, IBA
- TRPM5 (transient receptor potential cation channel subfamily M member 5): involved in, IBA

Genes annotated directly: involved in, IEA (17):
- ATP1B1 (ATPase Na+/K+ transporting subunit beta 1)
- NDFIP1 (Nedd4 family interacting protein 1)
- NDFIP2 (Nedd4 family interacting protein 2)
- SLC39A1 (solute carrier family 39 member 1)
- SLC39A10 (solute carrier family 39 member 10)
- SLC39A11 (solute carrier family 39 member 11)
- SLC39A12 (solute carrier family 39 member 12)
- SLC39A13 (solute carrier family 39 member 13)
- SLC39A14 (solute carrier family 39 member 14)
- SLC39A2 (solute carrier family 39 member 2)
- SLC39A3 (solute carrier family 39 member 3)
- SLC39A4 (solute carrier family 39 member 4)
- SLC39A5 (solute carrier family 39 member 5)
- SLC39A6 (solute carrier family 39 member 6)
- SLC39A7 (solute carrier family 39 member 7)
- SLC39A8 (solute carrier family 39 member 8)
- SLC39A9 (solute carrier family 39 member 9)

GO term: metal ion transport
The directed movement of metal ions, any metal ion with an electric charge, into, out of or within a cell, or between cells, by means of some agent such as a transporter or pore.
Identifier: GO:0030001
Parent terms: is a monoatomic cation transport
Child terms with annotated genes: transition metal ion transport (87); potassium ion transport (175); sodium ion transport (183); calcium ion transport (257); lithium ion transport (1); lead ion transport (1); magnesium ion transport (20)
